GO term: phosphatidylinositol phosphate binding
Species: Macaca mulatta
Database: Gene Ontology annotations
Description: Binding to phosphatidylinositol phosphate.
Identifier: GO:1901981
Parent terms: is a phospholipid binding
Child terms with annotated genes: phosphatidylinositol-4,5-bisphosphate binding (66); phosphatidylinositol-3,4,5-trisphosphate binding (34); phosphatidylinositol-5-phosphate binding (15); phosphatidylinositol-3-phosphate binding (41); phosphatidylinositol-4-phosphate binding (24); phosphatidylinositol-3,5-bisphosphate binding (27)
Aspect: molecular function
Evidence codes: IBA biological aspect of ancestor; IEA electronic annotation; ISS sequence or structural similarity

Genes annotated directly (4):
- DENND1A (DENN domain containing 1A): enables, IBA; IEA
- NLRP3 (NLR family pyrin domain containing 3): enables, ISS
- PLEKHN1 (pleckstrin homology domain containing N1): enables, IBA; IEA
- SNX11 (sorting nexin 11): enables, IEA; IBA

Genes annotated directly: enables, IEA (10):
- ANKFY1 (ankyrin repeat and FYVE domain containing 1)
- ARHGAP32 (Rho GTPase activating protein 32)
- FGD2 (FYVE, RhoGEF and PH domain containing 2)
- PHLDA1 (pleckstrin homology like domain family A member 1)
- PHLDA2 (pleckstrin homology like domain family A member 2)
- PHLDA3 (pleckstrin homology like domain family A member 3)
- PLCD1 (phospholipase C delta 1)
- RNF34 (ring finger protein 34)
- SNX3 (sorting nexin 3)
- WDR45 (WD repeat domain 45)

Genes annotated directly: enables, IBA (12):
- DENND1B (DENN domain containing 1B)
- DENND1C (DENN domain containing 1C)
- F7H478
- GAP43 (growth associated protein 43)
- HIP1 (huntingtin interacting protein 1)
- HIP1R (huntingtin interacting protein 1 related)
- LOC719082 (WASH complex subunit 2A)
- RUBCNL (rubicon like autophagy enhancer)
- SNX10 (sorting nexin 10)
- SNX20 (sorting nexin 20)
- SNX21 (sorting nexin family member 21)
- SNX22 (sorting nexin 22)

Further genes annotated to more specific terms (130):
- CAPG (capping actin protein, gelsolin like)
- SAP30L (SAP30 like)
- TPCN1 (two pore segment channel 1)
- WDR45B (WD repeat domain 45B)
- PLEKHA5 (pleckstrin homology domain containing A5)
- EXOC1 (exocyst complex component 1)
- PLEKHA4 (pleckstrin homology domain containing A4)
- ALOX15 (arachidonate 15-lipoxygenase)
- AVIL (advillin)
- ZFYVE26 (zinc finger FYVE-type containing 26)
- SDCBP (syndecan binding protein)
- GSDMA (gasdermin A)
- PLEKHA8 (pleckstrin homology domain containing A8)
- ATP13A2 (ATPase cation transporting 13A2)
- RACGAP1 (Rac GTPase activating protein 1)
- ARHGAP9 (Rho GTPase activating protein 9)
- RBSN (rabenosyn, RAB effector)
- ATG2B (autophagy related 2B)
- OGT (O-linked N-acetylglucosamine (GlcNAc) transferase)
- PLCZ1 (phospholipase C zeta 1)
- LANCL2 (LanC like glutathione S-transferase 2)
- DAB2IP (DAB2 interacting protein)
- JPH2 (junctophilin 2)
- SNX19 (sorting nexin 19)
- ZFYVE16 (zinc finger FYVE-type containing 16)
- RS1 (retinoschisin 1)
- ZFYVE28 (zinc finger FYVE-type containing 28)
- KRIT1 (KRIT1 ankyrin repeat containing)
- PLEKHF1 (pleckstrin homology and FYVE domain containing 1)
- SESTD1 (SEC14 and spectrin domain containing 1)
- AKT1 (AKT serine/threonine kinase 1)
- ACTN2 (actinin alpha 2)
- RAB35 (RAB35, member RAS oncogene family)
- SNX12 (sorting nexin 12)
- PLEKHA3 (pleckstrin homology domain containing A3)
- OSBPL8 (oxysterol binding protein like 8)
- VEPH1 (ventricular zone expressed PH domain containing 1)
- PLCB1 (phospholipase C beta 1)
- SYT9 (synaptotagmin 9)
- SNX14 (sorting nexin 14)
- SCIN (scinderin)
- OSBP (oxysterol binding protein)
- PLEKHB2 (pleckstrin homology domain containing B2)
- ARFIP1 (ADP ribosylation factor interacting protein 1)
- ZFYVE1 (zinc finger FYVE-type containing 1)
- LOC695267 (supervillin)
- PLA2G4E (phospholipase A2 group IVE)
- DNM1 (dynamin 1)
- MYO10 (myosin X)
- RAG2 (recombination activating 2)
- FCHSD1 (FCH and double SH3 domains 1)
- PFN1 (profilin 1)
- KCNJ1 (potassium inwardly rectifying channel subfamily J member 1)
- RUFY4 (RUN and FYVE domain containing 4)
- FZD7 (frizzled class receptor 7)
- DEFB4 (b-defensin2-like)
- SNX18 (sorting nexin 18)
- EXOC7 (exocyst complex component 7)
- DNM2 (dynamin 2)
- IQGAP2 (IQ motif containing GTPase activating protein 2)
- NCF4 (neutrophil cytosolic factor 4)
- FLII (FLII actin remodeling protein)
- PICALM (phosphatidylinositol binding clathrin assembly protein)
- PLA2G4A (phospholipase A2 group IVA)
- FUNDC2 (FUN14 domain containing 2)
- ANXA2 (annexin A2)
- TPCN2 (two pore segment channel 2)
- FERMT2 (FERM domain containing kindlin 2)
- MTSS2 (MTSS I-BAR domain containing 2)
- VILL (villin like)
- SNAP91 (synaptosome associated protein 91)
- ARAP1 (ArfGAP with RhoGAP domain, ankyrin repeat and PH domain 1)
- MARK1 (microtubule affinity regulating kinase 1)
- VPS36 (vacuolar protein sorting 36 homolog)
- SNX4 (sorting nexin 4)
- KCNJ2 (potassium inwardly rectifying channel subfamily J member 2)
- WIPI1 (WD repeat domain, phosphoinositide interacting 1)
- MAPKAP1 (MAPK associated protein 1)
- TOM1 (target of myb1 membrane trafficking protein)
- ACAP2 (ArfGAP with coiled-coil, ankyrin repeat and PH domains 2)
- ZFYVE19 (zinc finger FYVE-type containing 19)
- GSDMD (gasdermin D)
- FCHSD2 (FCH and double SH3 domains 2)
- GBF1 (golgi brefeldin A resistant guanine nucleotide exchange factor 1)
- VIL1 (villin 1)
- LOC703257
- ARFIP2 (ADP ribosylation factor interacting protein 2)
- AMER2 (APC membrane recruitment protein 2)
- PIRT (phosphoinositide interacting regulator of transient receptor potential channels)
- LDLRAP1 (low density lipoprotein receptor adaptor protein 1)
- CYTH3 (cytohesin 3)
- KCNQ1 (potassium voltage-gated channel subfamily Q member 1)
- PLEK2 (pleckstrin 2)
- MYO1G (myosin IG)
- DAPP1 (dual adaptor of phosphotyrosine and 3-phosphoinositides 1)
- BTK (Bruton tyrosine kinase)
- AMER1 (APC membrane recruitment protein 1)
- FCHO2 (FCH and mu domain containing endocytic adaptor 2)
- SNX13 (sorting nexin 13)
- TTPAL (alpha tocopherol transfer protein like)
- TLR9 (toll like receptor 9)
- VPS13B (vacuolar protein sorting 13 homolog B)
- MYO1B (myosin IB)
- SNX27 (sorting nexin 27)
- CLVS1 (clavesin 1)
- COMMD1 (copper metabolism domain containing 1)
- CGAS (cyclic GMP-AMP synthase)
- GOLPH3 (golgi phosphoprotein 3)
- STING1 (stimulator of interferon response cGAMP interactor 1)
- SDCBP2 (syndecan binding protein 2)
- ATG2A (autophagy related 2A)
- GSDME (gasdermin E)
- ARAP2 (ArfGAP with RhoGAP domain, ankyrin repeat and PH domain 2)
- GRAMD2A (GRAM domain containing 2A)
- ADAP2 (ArfGAP with dual PH domains 2)
- FRMPD4 (FERM and PDZ domain containing 4)
- TULP1 (TUB like protein 1)
- TECPR1 (tectonin beta-propeller repeat containing 1)
- CLVS2 (clavesin 2)
- GSN (gelsolin)
- OSBPL5 (oxysterol binding protein like 5)
- SYT5 (synaptotagmin 5)
- GOLPH3L (golgi phosphoprotein 3 like)
- GSDMC (gasdermin C)
- IQGAP1 (IQ motif containing GTPase activating protein 1)
- ARAP3 (ArfGAP with RhoGAP domain, ankyrin repeat and PH domain 3)
- ADAP1 (ArfGAP with dual PH domains 1)
- WIPI2 (WD repeat domain, phosphoinositide interacting 2)
- TWF1 (twinfilin actin binding protein 1)
- SH3PXD2B (SH3 and PX domains 2B)
